# mitochondrial DNA depletion syndrome 4B

Organism: Drosophila melanogaster
Source: Alliance of Genome Resources disease annotations
Evidence codes: IEA electronic annotation

A mitochondrial DNA depletion syndrome that is characterized by chronic gastrointestinal dysmotility and pseudoobstruction, cachexia, progressive external ophthalmoplegia, axonal sensory ataxic neuropathy, and muscle weakness, and has material basis in autosomal recessive inheritance of compound heterozygous mutation in the mitochondrial DNA polymerase gamma gene (POLG) on chromosome 15q26.

Associated genes (1):
- PolG1 (DNA polymerase gamma subunit 1): implicated via orthology, IEA based on POLG (Hsa)

Identifier: DOID:0080123
Synonyms: mitochondrial DNA depletion syndrome 4B (MNGIE type); mitochondrial neurogastrointestinal encephalopathy syndrome, POLG-related; MNGIE, POLG-related; MTDPS4B
Parent terms: is a autosomal recessive disease; is a Mitochondrial DNA Depletion Syndrome, MNGIE Type
